Organism: Homo sapiens
Source: Enrichr library Rummagene signatures
Set type: gene sets mined from supplementary tables of open-access papers
Resource: https://rummagene.com/

Labelled down (445):
PYCR1, PLEKHF1, NCAPG, PLK1, OST4, DHCR24, TUBG1, RIPOR3, CX3CR1, CDKL1, GYPC, MTHFD2, MELK, BIRC5, IFIT1, FOXM1, IFI27, HJURP, ARHGEF12, CHPT1, GSPT1, CD70, CD38, DLGAP5, FBXO7,
ABI3, NUF2, E2F2, VAMP5, CDKN2C, TPX2, ADIPOR1, ITLN2, GLRX5, RAD54L, PLEK2, FIS1, GBP2, MFSD2B, TCN2, SLAMF8, MARCHF2, CDT1, LAG3, PTMS, KLHDC7B, ERCC6L, GMPR, IFIT1B, IFI27L1,
SKA1, UBE2T, TNS4, SLC38A5, EZH2, UBB, SNCA, CARM1, PDCD1, SLC7A5, CR1L, EMID1, MT1X, AHSP, RGS6, FAXDC2, ABCG2, CREG1, RNF10, MXI1, FKBP8, YBX3, TMPRSS9, CDC20, BUB1B,
SGIP1, POLR1D, IFNG, GPR84, CDC6, TSPAN5, HEPACAM2, NGFR, GINS2, TSPAN17, TGM2, PRDX6, PCYT1B, IDH2, CDCA8, NKG7, C2, KCNK5, CCNF, RILP, E2F1, CDCA2, FEN1, RHAG, SHCBP1,
ACHE, SKA3, HBD, RMI2, LRRC20, BPGM, ORC6, DYRK3, CCNA2, DMTN, CENPM, CDC45, ASCC2, STIL, TNFRSF18, C1QC, SMTN, ACOD1, TIMD4, MTHFD1L, DPCD, BAG6, PCNA, OPTN, KPNA2,
FKBP1B, RNF123, VWCE, KEL, KLF1, KIF20A, UBXN6, HOXB4, TUBA1B, CCNE1, ITLN1, CA1, RGS16, LYL1, TMEM86B, ARHGEF37, TOGARAM2, SLC25A39, TFR2, TRAIP, SMIM24, HBA1, CDC25A, GP9, PBX1,
POLQ, PIF1, KIFC1, TSPO2, KIF4A, RBM38, CCNB2, CR1, SLC6A8, UBE2C, PRC1, CENPF, CHAF1B, GTSE1, ST6GALNAC4, PTPRN, RHD, OIP5, PTTG2, PTTG1, TGFB1I1, CENPI, CKAP2L, H2AX, DPM2,
H2AC25, SMIM5, CISD2, TROAP, PSME2, SCD, STMP1, NPDC1, TK1, TNS1, PIMREG, SLC4A1, PF4V1, FAH, ATF3, HROB, STRADB, SIAH2, PNP, BCL2L14, LGALS3, HMGB3, POMP, SLC14A1, TOP2A,
TMEM63B, SLC6A9, RUNDC3A, HAGH, NFIX, ANKRD22, GAREM2, RHCE, GYPA, TLCD4, HBA2, PDZK1IP1, GMNN, CDC34, ATP5F1EP2, IL15RA, CENPE, CENPA, PKMYT1, MYL9, MYL6B, KIF18A, TESC, KLHDC8A, EMC3,
TYMS, HBB, MCM2, ATP1B2, ZWINT, C1QB, SOX6, E2F8, FAM20A, EXO1, RGS1, TMEM158, SLC6A19, ACP5, ZNRF1, MPP1, SMPDL3A, BBOF1, STAT1, BCL2L1, ALAS2, HEMGN, PAQR4, FASLG, CDCA3,
BATF, BBS12, SPC24, BAG1, GPRIN1, SLCO4A1, CDKN3, TMC5, BSG, SLAMF7, AURKB, TREML1, GZMB, KANK2, YPEL4, AURKA, MARCHF8, WDR62, GZMH, NT5M, PTTG3P, C1QA, EXOSC4, CEP55, DEPDC1,
CA2, ACRBP, HMMR, MTFR2, DTL, LGALS3BP, TIPIN, UBE2S, SPC25, KIF15, GRIN3A, GINS4, SPAG5, PTCRA, ANLN, GUCY1B1, UBE2O, FABP5, GBP3, MIMS2, CIT, CLU, PLK4, OR2W3, GPR146,
KIF23, PRF1, AQP1, CIP2A, ESPN, EIF2AK1, CCNB1, RAB13, NDC80, TAL1, RAD51, OSBP2, EME1, BLVRB, CMTM5, NCAPH, NUSAP1, MT2A, SLC2A4, GYPE, MCM6, ATP5F1E, TRIM10, ANK1, ESPL1,
ITGA7, TICRR, IFI27L2, MCM4, AIM2, MYRF, CXCL10, HAPLN3, TMCC2, RRM2, FHL2, ADA, HDGF, ASCL2, H2AJ, CTSE, ANKRD9, SERF2, NEDD4L, BMAL2, HMBS, TEDC2, KIF18B, POLE2, CTNNAL1,
GAS2L1, RNF208, TRIM58, GRINA, KRT1, CTLA4, IQGAP3, STAP2, SPTA1, SHISA7, CENPW, ADAMTS14, CDK1, SACK1D, KIF2C, PRDX2, ARHGEF39, CENPN, SLC1A5, CDCA5, BCAM, SELENBP1, SLC27A2, THEM5, FRMD4A,
RECQL4, MYL4, EPB42, HAVCR2, GZMA, HPS1, SEPTIN4, ACP2, FBXO6, CCRL2, RAB3IL1, GYPB, RAD23A, FANCI, SDSL, CDKN2A, UBE2L6, PRR11, KLC3, MTHFD1, GBP1, PSMF1, CCL25, E2F7, HSPB1,
ORC1, FECH, PLAC8, PSAT1, KIF4B, SDC4, MKI67, PCSK1N, RIOK3, PAQR9, SDC3, IL10, STMN1, DCAF12, IGF2BP2, GALM, EPOP, SMOX, MYBL2, SPTB, MAPK11, SGO1, STOM, KIF11, CHEK1,
XK, NPRL3, TMOD1, SAMD14, ACOT7, GUK1, NEIL3, ODC1, GNGT2, FABP5P3, DNAJA4, POC1A, HBQ1, CDCA7, PF4, RAP1GAP, SLC2A1, DEPDC1B, UHRF1, MCM10

Set: PMC8965071-Table 5.xlsx-DEG PCG Down In nondiseased-PCG mRNA
Study: PMC8965071
